Organism: Rattus norvegicus
Source: Rat Genome Database disease ontology annotations
Evidence codes: ISO sequence orthology

Genes annotated directly (1):
- Fitm2 (fat storage-inducing transmembrane protein 2): ISO from OMIM; ISO from ClinVar PMID:25741868

Disease: Siddiqi syndrome
A lipid storage disease that is characterized by global developmental delay, early-onset progressive sensorineural hearing impairment, regression of motor skills, dystonia, poor overall growth, and low body mass index and that has material basis in homozygous or compound heterozygous mutation in the FITM2 gene on chromosome 20q13.
Identifier: DOID:0081273
Synonyms: deafness, dystonia, developmental delay, and poor growth; FITM2-RELATED CONDITION; SIDDIS
Parent terms: is a dystonia; is a Growth Disorders; is a Developmental Disabilities; is a Deafness; is a lipid storage disease
